Organism: Homo sapiens
Source: DisGeNET, curated associations
Class: Neoplastic Process

Associated genes (277):
- APC: score 0.90; CTD, UNIPROT; 7 papers
- CTNNB1: score 0.70; CTD; 4 papers
- MMP2: score 0.70; CTD; 2 papers
- TP53: score 0.70; CTD; 8 papers
- DPYD: score 0.60; CTD; 5 papers
- TYMS: score 0.60; CTD; 11 papers
- BRAF: score 0.50; CTD; 4 papers
- CDH1: score 0.50; CTD; 2 papers
- EGFR: score 0.50; CTD; 2 papers
- KRAS: score 0.50; CTD; 3 papers
- SMAD4: score 0.50; CTD; 3 papers
- PIK3CA: score 0.49; CTD; 0 papers
- TCF7L2: score 0.49; CTD; 2 papers
- GREM1: score 0.43; CTD; 2 papers
- CCND2: score 0.42; CTD; 1 papers
- BMP4: score 0.41; CTD; 1 papers
- KLF5: score 0.41; CTD; 1 papers
- SMAD7: score 0.41; CTD; 1 papers
- NRAS: score 0.41; CTD; 0 papers
- BOC: score 0.41; CTD; 1 papers
- BCL2: score 0.40; CTD; 1 papers
- CHD1: score 0.40; CTD; 1 papers
- LPAR1: score 0.40; CTD; 1 papers
- FEN1: score 0.40; CTD; 1 papers
- IGF2: score 0.40; CTD; 1 papers
- SMAD3: score 0.40; CTD; 1 papers
- SMAD9: score 0.40; CTD; 1 papers
- MLH1: score 0.40; CTD; 3 papers
- MSH2: score 0.40; CTD; 1 papers
- MTHFR: score 0.40; CTD; 8 papers
- POLE: score 0.40; CTD; 2 papers
- PTGS2: score 0.40; CTD; 6 papers
- SLCO2A1: score 0.40; CTD; 1 papers
- TGFB1: score 0.40; CTD; 1 papers
- FADS2: score 0.40; CTD; 1 papers
- POLD3: score 0.40; CTD; 2 papers
- TET2: score 0.40; CTD; 1 papers
- ZMIZ1: score 0.40; CTD; 1 papers
- NXN: score 0.40; CTD; 1 papers
- HHIP: score 0.40; CTD; 1 papers
- RHPN2: score 0.40; CTD; 1 papers
- VTI1A: score 0.40; CTD; 1 papers
- TMEM238L: score 0.40; CTD; 1 papers
- MYC: score 0.39; CTD; 1 papers
- TNF: score 0.39; CTD; 1 papers
- DCC: score 0.38; CTD; 1 papers
- GSTM1: score 0.38; CTD; 1 papers
- MMP1: score 0.38; CTD; 1 papers
- PPARG (peroxisome proliferator activated receptor gamma): score 0.38; CTD; 1 papers
- CHEK2: score 0.38; CTD; 1 papers
- TYMP: score 0.37; CTD; 2 papers
- BIRC5: score 0.36; CTD; 1 papers
- AKT1 (AKT serine/threonine kinase 1): score 0.35; CTD; 0 papers
- CXCL8: score 0.35; CTD; 1 papers
- TGFBR1: score 0.35; CTD; 1 papers
- UMPS: score 0.35; CTD; 2 papers
- ERCC2: score 0.34; CTD; 1 papers
- ESR2 (estrogen receptor 2): score 0.34; CTD; 1 papers
- GUCY2C: score 0.34; CTD; 1 papers
- NME1: score 0.34; CTD; 1 papers
- ABCB1: score 0.34; CTD; 2 papers
- SFRP2: score 0.34; CTD; 2 papers
- AURKA: score 0.34; CTD; 1 papers
- TLR4: score 0.34; CTD; 2 papers
- MLH3: score 0.34; CTD; 1 papers
- BUB1B: score 0.33; CTD; 0 papers
- MKI67: score 0.33; CTD; 1 papers
- ODC1: score 0.33; CTD; 1 papers
- SFRP1 (secreted frizzled related protein 1): score 0.33; CTD; 2 papers
- AXIN2: score 0.33; CTD; 0 papers
- PROM1: score 0.33; CTD; 1 papers
- EXO1: score 0.33; CTD; 1 papers
- ABCG2: score 0.33; CTD; 2 papers
- RNF43 (ring finger protein 43): score 0.33; CTD; 1 papers
- ADH1B: score 0.32; CTD; 1 papers
- ALDH2: score 0.32; CTD; 1 papers
- CSF2: score 0.32; CTD; 1 papers
- CYP1A2: score 0.32; CTD; 1 papers
- CYP2A6: score 0.32; CTD; 1 papers
- IGFBP3: score 0.32; CTD; 1 papers
- TLR2: score 0.32; CTD; 2 papers
- TNFSF10: score 0.32; CTD; 1 papers
- SELENBP1: score 0.32; CTD; 1 papers
- YAP1: score 0.32; CTD; 1 papers
- WIF1: score 0.32; CTD; 1 papers
- AMACR: score 0.32; CTD; 1 papers
- PYCARD: score 0.32; CTD; 1 papers
- PARP1: score 0.31; CTD; 1 papers
- ATP7B: score 0.31; CTD; 1 papers
- BMP2: score 0.31; CTD; 1 papers
- BUB1: score 0.31; CTD; 0 papers
- CASP8: score 0.31; CTD; 1 papers
- ABCC2: score 0.31; CTD; 1 papers
- CYP1B1 (cytochrome P450 family 1 subfamily B member 1): score 0.31; CTD; 1 papers
- NQO1 (NAD(P)H quinone dehydrogenase 1): score 0.31; CTD; 1 papers
- EPHA1 (EPH receptor A1): score 0.31; CTD; 1 papers
- FPGS: score 0.31; CTD; 1 papers
- GATA4: score 0.31; CTD; 1 papers
- GRIN2A: score 0.31; CTD; 1 papers
- HOXD9: score 0.31; CTD; 1 papers
- KDR: score 0.31; CTD; 1 papers
- MAF: score 0.31; CTD; 1 papers
- NR4A2 (nuclear receptor subfamily 4 group A member 2): score 0.31; CTD; 1 papers
- RET: score 0.31; CTD; 2 papers
- SFRP4: score 0.31; CTD; 1 papers
- SFRP5: score 0.31; CTD; 1 papers
- SLC19A1: score 0.31; CTD; 1 papers
- SOD2: score 0.31; CTD; 2 papers
- SRC: score 0.31; CTD; 0 papers
- TK1: score 0.31; CTD; 1 papers
- UNG: score 0.31; CTD; 1 papers
- PAX8: score 0.31; CTD; 1 papers
- TP63: score 0.31; CTD; 1 papers
- GGH: score 0.31; CTD; 1 papers
- DCLK1: score 0.31; CTD; 1 papers
- CD226: score 0.31; CTD; 1 papers
- STRAP (serine/threonine kinase receptor associated protein): score 0.31; CTD; 1 papers
- SLCO1B3: score 0.31; CTD; 1 papers
- EVL: score 0.31; CTD; 2 papers
- AKR1B10: score 0.31; CTD; 1 papers
- SOX17 (SRY-box transcription factor 17): score 0.31; CTD; 1 papers
- GALNT12: score 0.31; CTD; 0 papers
- ZKSCAN3: score 0.31; CTD; 1 papers
- GATA5: score 0.31; CTD; 1 papers
- FLCN: score 0.31; CTD; 0 papers
- RASL11A: score 0.31; CTD; 1 papers
- ABCA1: score 0.30; CTD; 1 papers
- ABCA3: score 0.30; CTD; 1 papers
- ABCA4: score 0.30; CTD; 1 papers
- ABCD2: score 0.30; CTD; 1 papers
- ABCC6 (ATP binding cassette subfamily C member 6): score 0.30; CTD; 1 papers
- ARNT: score 0.30; CTD; 1 papers
- FOXL2: score 0.30; CTD; 1 papers
- ZFP36L2: score 0.30; CTD; 1 papers
- CALR (calreticulin): score 0.30; CTD; 1 papers
- CD9: score 0.30; CTD; 1 papers
- CDH5: score 0.30; CTD; 1 papers
- CDH7: score 0.30; CTD; 1 papers
- CFTR: score 0.30; CTD; 1 papers
- COL7A1: score 0.30; CTD; 1 papers
- HAPLN1: score 0.30; CTD; 1 papers
- CTBP1: score 0.30; CTD; 1 papers
- DHFR: score 0.30; CTD; 1 papers
- DPAGT1: score 0.30; CTD; 1 papers
- EP300: score 0.30; CTD; 0 papers
- EYA4: score 0.30; CTD; 1 papers
- ETV1: score 0.30; CTD; 1 papers
- FAT1: score 0.30; CTD; 1 papers
- FBLN2: score 0.30; CTD; 1 papers
- FBN2: score 0.30; CTD; 1 papers
- EFEMP1: score 0.30; CTD; 1 papers
- FGFR3: score 0.30; CTD; 0 papers
- FHL3: score 0.30; CTD; 1 papers
- FLNC: score 0.30; CTD; 1 papers
- GAPDH: score 0.30; CTD; 1 papers
- GPX4: score 0.30; CTD; 1 papers
- GRID1: score 0.30; CTD; 1 papers
- GSTM3: score 0.30; CTD; 1 papers
- GUCY1A2: score 0.30; CTD; 2 papers
- HOXD1: score 0.30; CTD; 1 papers
- IFNA1: score 0.30; CTD; 1 papers
- IFNA2: score 0.30; CTD; 1 papers
- IL6ST: score 0.30; CTD; 1 papers
- KLHL27 (kelch like family member 27): score 0.30; CTD; 1 papers
- FADS1: score 0.30; CTD; 1 papers
- ABCC1: score 0.30; CTD; 1 papers
- MTRR: score 0.30; CTD; 2 papers
- NME2 (NME/NM23 nucleoside diphosphate kinase 2): score 0.30; CTD; 1 papers
- NRCAM: score 0.30; CTD; 2 papers
- PGM1: score 0.30; CTD; 1 papers
- ABCB4: score 0.30; CTD; 1 papers
- SERPINB5: score 0.30; CTD; 1 papers
- PMM2: score 0.30; CTD; 1 papers
- POLD1: score 0.30; CTD; 1 papers
- PPOX: score 0.30; CTD; 1 papers
- PRKCB: score 0.30; CTD; 1 papers
- PRKCE: score 0.30; CTD; 1 papers
- PRKD1 (protein kinase D1): score 0.30; CTD; 1 papers
- PTPRD: score 0.30; CTD; 2 papers
- ABCD3: score 0.30; CTD; 1 papers
- ABCD4: score 0.30; CTD; 1 papers
- ABCE1: score 0.30; CTD; 1 papers
- RRM2: score 0.30; CTD; 1 papers
- SELENOP: score 0.30; CTD; 1 papers
- SCG5: score 0.30; CTD; 1 papers
- SPARC: score 0.30; CTD; 1 papers
- SULT2B1: score 0.30; CTD; 1 papers
- ABCC8: score 0.30; CTD; 1 papers
- TCN2: score 0.30; CTD; 1 papers
- TFRC: score 0.30; CTD; 1 papers
- ICAM5: score 0.30; CTD; 2 papers
- TXNRD1: score 0.30; CTD; 1 papers
- TFPI2: score 0.30; CTD; 1 papers
- ANP32A: score 0.30; CTD; 1 papers
- ARID1A: score 0.30; CTD; 1 papers
- LGR5: score 0.30; CTD; 1 papers
- ABCB11: score 0.30; CTD; 1 papers
- EIF3H: score 0.30; CTD; 1 papers
- ABCC3: score 0.30; CTD; 1 papers
- TNFSF13: score 0.30; CTD; 1 papers
- NEURL1: score 0.30; CTD; 1 papers
- ABCG1: score 0.30; CTD; 1 papers
- ZNF432: score 0.30; CTD; 1 papers
- STARD8: score 0.30; CTD; 2 papers
- ABCC5: score 0.30; CTD; 1 papers
- ABCB6 (ATP binding cassette subfamily B member 6 (LAN blood group)): score 0.30; CTD; 1 papers
- NAMPT: score 0.30; CTD; 1 papers
- TRIM28: score 0.30; CTD; 1 papers
- CALCOCO2: score 0.30; CTD; 1 papers
- ABCC4: score 0.30; CTD; 1 papers
- APC2: score 0.30; CTD; 3 papers
- ABCA10: score 0.30; CTD; 1 papers
- ABCA9: score 0.30; CTD; 1 papers
- ABCA8: score 0.30; CTD; 1 papers
- KLF2: score 0.30; CTD; 1 papers
- DLC1: score 0.30; CTD; 0 papers
- GPNMB: score 0.30; CTD; 2 papers
- POSTN: score 0.30; CTD; 1 papers
- GNB5: score 0.30; CTD; 1 papers
- TP53TG1: score 0.30; CTD; 1 papers
- PPM1E: score 0.30; CTD; 1 papers
- NTNG1: score 0.30; CTD; 1 papers
- KDM2A: score 0.30; CTD; 1 papers
- ZNF292 (zinc finger protein 292): score 0.30; CTD; 1 papers
- SATB2: score 0.30; CTD; 1 papers
- SYNE1: score 0.30; CTD; 2 papers
- ABCB10: score 0.30; CTD; 1 papers
- ABCA6: score 0.30; CTD; 1 papers
- ABCA5: score 0.30; CTD; 1 papers
- CBX5: score 0.30; CTD; 1 papers
- LY96: score 0.30; CTD; 1 papers
- CHD5: score 0.30; CTD; 1 papers
- ABCA12: score 0.30; CTD; 1 papers
- CABYR: score 0.30; CTD; 1 papers
- CNPPD1: score 0.30; CTD; 1 papers
- CPAMD8: score 0.30; CTD; 1 papers
- DONSON: score 0.30; CTD; 1 papers
- NT5C: score 0.30; CTD; 1 papers
- ING4: score 0.30; CTD; 1 papers
- NUSAP1 (nucleolar and spindle associated protein 1): score 0.30; CTD; 1 papers
- PAIP2 (poly(A) binding protein interacting protein 2): score 0.30; CTD; 1 papers
- DACT1 (dishevelled binding antagonist of beta catenin 1): score 0.30; CTD; 1 papers
- SH3TC1: score 0.30; CTD; 1 papers
- XAF1: score 0.30; CTD; 1 papers
- TRPM7: score 0.30; CTD; 1 papers
- SLC22A15: score 0.30; CTD; 1 papers
- ACKR3: score 0.30; CTD; 1 papers
- JPH3: score 0.30; CTD; 1 papers
- GNB4: score 0.30; CTD; 1 papers
- LGR6: score 0.30; CTD; 2 papers
- CDH22: score 0.30; CTD; 1 papers
- BOLL (boule RNA binding protein): score 0.30; CTD; 1 papers
- CEBPA-DT: score 0.30; CTD; 1 papers
- SESN2 (sestrin 2): score 0.30; CTD; 1 papers
- CABLES1: score 0.30; CTD; 1 papers
- MTDH: score 0.30; CTD; 1 papers
- SFXN1: score 0.30; CTD; 1 papers
- PPP1R14A: score 0.30; CTD; 1 papers
- LRRC3B: score 0.30; CTD; 1 papers
- CD109: score 0.30; CTD; 2 papers
- CACUL1: score 0.30; CTD; 1 papers
- PHETA1 (PH domain containing endocytic trafficking adaptor 1): score 0.30; CTD; 1 papers
- ZNF569: score 0.30; CTD; 1 papers
- ABCC13 (ATP binding cassette subfamily C member 13 (pseudogene)): score 0.30; CTD; 1 papers
- ABCA13: score 0.30; CTD; 1 papers
- AMZ2P1: score 0.30; CTD; 1 papers
- RNF182: score 0.30; CTD; 1 papers
- TCERG1L: score 0.30; CTD; 1 papers
- LAMA1: score 0.30; CTD; 1 papers
- ABCB5: score 0.30; CTD; 1 papers
- MIR106B (microRNA 106b): score 0.30; CTD; 1 papers
- MIR130B: score 0.30; CTD; 1 papers
- MIR26B: score 0.30; CTD; 1 papers
- MIR93: score 0.30; CTD; 1 papers
- MIR1271: score 0.30; CTD; 1 papers
- MIR1273C: score 0.30; CTD; 1 papers
- LINC00673: score 0.30; CTD; 1 papers

Disease: Colorectal Neoplasms
UMLS: C0009404
